# FOXP1 (forkhead box P1)

Organism: Homo sapiens
Source: ChEA3 tissue library, urinary
Content: genes co-expressed with the factor in samples of this tissue

Co-expressed genes (300):
TNRC6B, KMT2E, EPC1, RP11-38O23.4, SCAPER, LRRTM2, BAZ2B, HEPACAM, SDCCAG8, BRD10, KRABD5, HOOK3, RP11-484L7.1, ARID4A, SCYL3, CNNM2, YAF2, IGSF6, EVI5, CTD-2062F14.2, CLEC2D, RUFY2, ARID4B, TSHZ2, RSF1,
ASH1L, CREBRF, TNFSF13B, ANKRD12, RC3H1, CYP20A1, RPSAP48, BBIP1, NEMF, RBMS1, LRRC69, ATAD2B, HLA-DQA1, MBD5, ZNF292, NCALD, MAP3K13, USF3, APOBEC3D, KATNBL1, INO80D, ZNF148, RP11-24B13.2, DAAM1, NIPBL,
PCF11, DCD, SBNO1, PLEKHA3, KDM5A, LRRN3, ARHGAP15, RPS6KA6, CNOT6L, SCRG1, CHD9, PCDHGA10, HMBOX1, ATXN7, ELF2, ITK, RP11-358L22.2, PPP1R12A, ZNF493, RIC8B, RSBN1L, SCML4, KAT6A, ANKRD44, PRDM2,
NPAP1, RSBN1, ZMYM5, LRRC25, GABPB1, ROCK2, GCSAML, CNOT4, EFHC1, PURA, RASA2, NFIA, NME7, TOGARAM1, PHACTR1, SETD2, PIAS2, CHD2, GPR18, KMT5B, RUFY3, SYNRG, RSPRY1, MLLT3, CWF19L2,
TRIM13, KMT2A, SKIL, BOD1L1, KMT2C, ARID5B, IKZF3, RP5-928E24.4, ZNF660, LYPD4, ETV6, RP11-454F8.2, MS4A2, AAK1, SHOX, AC024560.3, TAOK3, TRIP11, ARID1B, APOOL, SAMD3, POC1B, EBF1, HTR3B, TET2,
LRRC74B, LPP, GDPGP1, RO60, GBP4, SLTM, ZDHHC15, LSAMP, SCAF11, PNRC1, POGLUT1, REL, BPTF, EFCAB5, CCDC186, CNTRL, SRGAP1, NEUROD2, ZBTB20, PARD6B, BMPR2, SUMO4, TNRC6C, USP8, STRN3,
DOCK7, REST, BTN3A2, RP11-154D6.2, POU5F2, RP11-2J18.1, EEF1DP3, HSPBAP1, SGK3, CERT1, SNX29P2, MYO1G, RALGAPA1, ZNF836, NEUROD1, ARID2, MTRNR2L12, FER, BANF1P1, PIK3CG, WFDC1, HYCC2, NHSL2, GDAP2, ZC3H8,
RP11-274B21.1, ZNF827, ST8SIA1, ZEB2, ZKSCAN1, RP11-462B18.1, RP13-93L13.2, PCDHGA8, BTBD19, RP11-16E23.4, ITSN2, RP11-123C21.2, RP11-176H8.1, DHX36, PARP11, PTPN2, KLHL24, MAB21L3, RHOXF2, CD180, FNTA, ZNF800, SLC60A2P1, QTMAN, SNX20,
KRIT1, KLHL28, USP34, ATP5MGL, SP100, CLOCK, CCDC30, ZNF652, ZNF233, LINS1, ZNF439, MLLT10, KCNJ3, RNF168, PTPN7, TLK1, SLAMF6, ZNF611, N4BP2L1, GPALPP1, ZBED6, NPM1P40, ATRX, ZNF280D, MAML3,
SOS1, DDHD1, INSYN2A, AKAP9, TCF7L2, FOXL2NB, CRBN, REV1, NCOR1, TBCK, SPATA17, KCNJ2, PPIAL4G, CBLB, SLFN12L, MIER1, INTU, ZNF430, CDIN1, SESTD1, MKLN1, GGNBP2, MINDY2, ZNG1C, CD84,
TIGIT, CARINH, STAG3L3, PAN3, RNF113B, TULP4, SLMAP, TSGA10, PWWP2A, PDS5B, ZNF471, RP11-124L9.2, FAM228B, CCSER2, TENT4B, TNRC6A, SLC24A2, MPHOSPH8, CHRM5, LHFPL5, ZNF654, ZNF480, CNGB1, JMJD1C, PBRM1,
CXCR6, RP11-83A24.1, RHOH, ZNF407, PRRC2C, NECTIN4-AS1, AC004076.7, NFAT5, DDX6, RABGAP1L, FRYL, CSPP1, OR9Q1, LRRFIP1, MROH7, ABRA, CDH19, ZNF571, PHF20L1, RP11-99A14.1, EML6, RBMS3, SNTB2, FAM117B, FNBP4
